# PD142801

Organism: Homo sapiens
Source: Probes & Drugs

Targets (4):
- BRD2 (bromodomain containing 2): cellular pActivity 7.5
- BRD3 (bromodomain containing 3): cellular pActivity 8.0
- BRD4 (bromodomain containing 4): cellular pActivity 7.55
- VHL (von Hippel-Lindau tumor suppressor): cellular pActivity 6.6
